Organism: Bos taurus
Source: Gene Ontology annotations
Aspect: molecular function
Evidence codes: IBA biological aspect of ancestor; IEA electronic annotation

Genes annotated directly (3):
- NSD3 (nuclear receptor binding SET domain protein 3): enables, IEA
- EZH2 (enhancer of zeste 2 polycomb repressive complex 2 subunit): enables, IEA
- EZH1 (enhancer of zeste 1 polycomb repressive complex 2 subunit): enables, IEA; IBA

GO term: histone H3K27 methyltransferase activity
Catalysis of the reaction: S-adenosyl-L-methionine + histone H3 L-lysine (position 27) = S-adenosyl-L-homocysteine + histone H3 N6-methyl-L-lysine (position 27). This reaction is the addition of a methyl group to the lysine residue at position 27 of the histone H3 protein.
Identifier: GO:0046976
Synonyms: histone H3K27 methylase activity; histone lysine N-methyltransferase activity (H3-K27 specific); histone methylase activity (H3-K27 specific); histone methylase activity (H3-K56 specific); histone methyltransferase activity (H3-K27 specific); histone-H3K27 methyltransferase activity
Parent terms: is a protein-lysine N-methyltransferase activity; is a histone H3 methyltransferase activity
Child terms with annotated genes: histone H3K27 trimethyltransferase activity (3); histone H3K27 dimethyltransferase activity (1)
